Organism: Homo sapiens
Source: KEA3, Cheng.KSIN library
Content: kinase-substrate interactions compiled by Cheng and colleagues

Substrates (157):
AFAP1, AGTR1, AKAP8, ANXA1, AP2B1, AR, ARAF, ARHGAP5, ARHGDIA, ARHGDIB, ARHGEF4, ATXN2L, BCAR1, BCLAF1, BDKRB2, BMX, CACNA1C, CASP8, CAV1, CAV2, CBL, CBLC, CD46, CDC42, CDCP1,
CDH2, CDH5, CDK1, CDK4, CDKN1B, CFL1, CHN2, CHRNA7, CLTC, CNN2, CNN3, CORO7, CTNNB1, CTTN, CYP19A1, DAPP1, DDR2, DGKA, DLG4, DVL2, EGFR, EMD, ESR1, EWSR1, EZR,
FBXO5, FCRL3, FHIT, FIP1L1, FLT4, FUBP1, G3BP1, G6PD, GAB1, GAPDH, GJA1, GLRB, GRB10, GRIN1, GRIN2A, GRK2, GSN, GTF2I, GUCY1B1, HCN4, HCRTR1, HLA-A, HLA-B, HNF4A, HNRNPK,
HSP90AB1, IKBKB, ITGB3, ITGB7, JUP, KCNA3, KCNB1, KCNJ1, KDR, KHSRP, KRT19, L1CAM, LRP1, MAPT, MMP14, MPZL1, MUC1, MYLK, NDFIP2, NOS2, NOXA1, NPHP1, OCLN, PDPK1, PELP1,
PFN1, PIP5K1C, PKD1, PLCG2, PLD2, PLSCR1, PPP2CA, PRKD1, PROM1, PTK2, PTK2B, PTPN6, PTPRA, RAC1, RACK1, RAF1, RAPGEF1, RBM10, RET, RGS16, RHBG, RHOU, RPS6KA3, RPS6KB2, RRAS,
SDC2, SF3B2, SFPQ, SH3GL1, SH3GLB1, SH3PXD2B, SHC1, SHC3, SLC25A4, SNCA, SPRY2, SPTAN1, SRRT, STAP2, STAT1, STAT5A, STAT5B, SYNJ2, TERT, TFG, TGFBR2, THRAP3, TNS3, TRIP10, TRIP6,
TRPV1, UGT2B7, VAV3, VIL1, WASF1, WWOX, ZC3H4

Kinase: SRC (SRC proto-oncogene, non-receptor tyrosine kinase)
